# hypogonadotropic hypogonadism 8 with or without anosmia

Organism: Danio rerio
Source: Alliance of Genome Resources disease annotations
Evidence codes: IEA electronic annotation

A hypogonadotropic hypogonadism that has material basis in homozygous or compound heterozygous mutation in the KISS1R gene on chromosome 19p13, sometimes in association with mutation in other genes.

Associated genes (2):
- kiss1rb (KISS1 receptor b): implicated via orthology, IEA based on KISS1R (Hsa), Kiss1r (Mmu)
- kiss1ra (KISS1 receptor a): implicated via orthology, IEA based on KISS1R (Hsa), Kiss1r (Mmu)

Identifier: DOID:0090074
Synonyms: HH8
Parent terms: is a autosomal recessive disease; is a hypogonadotropic hypogonadism; is a Olfaction Disorders
